negative regulation of cyclin-dependent protein kinase activity (GO:1904030)
Homo sapiens, miEAA, GO Annotations indirect mature

microRNAs (443):
hsa-let-7a-3p, hsa-let-7a-5p, hsa-let-7b-3p, hsa-let-7b-5p, hsa-let-7c-5p, hsa-let-7d-5p, hsa-let-7e-5p, hsa-let-7f-1-3p, hsa-let-7f-2-3p, hsa-let-7f-5p, hsa-let-7g-5p, hsa-let-7i-5p, hsa-miR-101-3p, hsa-miR-106a-5p, hsa-miR-106b-5p, hsa-miR-10b-5p, hsa-miR-1185-1-3p, hsa-miR-1185-2-3p, hsa-miR-1185-5p, hsa-miR-1197, hsa-miR-1207-5p, hsa-miR-1229-3p, hsa-miR-122b-5p, hsa-miR-1233-5p, hsa-miR-1237-5p,
hsa-miR-124-3p, hsa-miR-1248, hsa-miR-125a-5p, hsa-miR-1260b, hsa-miR-1265, hsa-miR-1267, hsa-miR-1273h-5p, hsa-miR-1288-3p, hsa-miR-1288-5p, hsa-miR-1293, hsa-miR-1303, hsa-miR-1304-5p, hsa-miR-132-3p, hsa-miR-133a-3p, hsa-miR-1343-5p, hsa-miR-142-3p, hsa-miR-145-5p, hsa-miR-146a-5p, hsa-miR-146b-5p, hsa-miR-147a, hsa-miR-148a-3p, hsa-miR-148a-5p, hsa-miR-148b-3p, hsa-miR-149-3p, hsa-miR-152-3p,
hsa-miR-153-3p, hsa-miR-1537-5p, hsa-miR-155-5p, hsa-miR-15a-5p, hsa-miR-15b-5p, hsa-miR-16-5p, hsa-miR-17-5p, hsa-miR-181a-5p, hsa-miR-182-5p, hsa-miR-1825, hsa-miR-1827, hsa-miR-186-3p, hsa-miR-187-5p, hsa-miR-18a-3p, hsa-miR-1908-5p, hsa-miR-1909-3p, hsa-miR-1909-5p, hsa-miR-190a-5p, hsa-miR-1910-3p, hsa-miR-1911-3p, hsa-miR-192-5p, hsa-miR-194-5p, hsa-miR-195-5p, hsa-miR-196a-5p, hsa-miR-196b-5p,
hsa-miR-1972, hsa-miR-198, hsa-miR-199a-5p, hsa-miR-200b-3p, hsa-miR-200c-3p, hsa-miR-202-3p, hsa-miR-203a-5p, hsa-miR-208a-3p, hsa-miR-208b-3p, hsa-miR-20a-5p, hsa-miR-20b-5p, hsa-miR-2115-5p, hsa-miR-212-3p, hsa-miR-218-5p, hsa-miR-219b-5p, hsa-miR-22-3p, hsa-miR-221-3p, hsa-miR-221-5p, hsa-miR-222-3p, hsa-miR-222-5p, hsa-miR-2277-3p, hsa-miR-2355-5p, hsa-miR-24-3p, hsa-miR-25-3p, hsa-miR-28-5p,
hsa-miR-298, hsa-miR-299-5p, hsa-miR-302a-3p, hsa-miR-302c-3p, hsa-miR-302f, hsa-miR-30a-3p, hsa-miR-30b-3p, hsa-miR-30d-3p, hsa-miR-30e-3p, hsa-miR-3139, hsa-miR-3140-3p, hsa-miR-3147, hsa-miR-3148, hsa-miR-3150a-3p, hsa-miR-3150b-3p, hsa-miR-3160-3p, hsa-miR-3169, hsa-miR-3170, hsa-miR-3175, hsa-miR-3180, hsa-miR-3180-3p, hsa-miR-3196, hsa-miR-3202, hsa-miR-323a-3p, hsa-miR-323a-5p,
hsa-miR-328-5p, hsa-miR-329-5p, hsa-miR-335-3p, hsa-miR-335-5p, hsa-miR-33b-3p, hsa-miR-345-5p, hsa-miR-34a-5p, hsa-miR-34c-5p, hsa-miR-3605-5p, hsa-miR-3616-3p, hsa-miR-3617-5p, hsa-miR-363-3p, hsa-miR-3658, hsa-miR-3659, hsa-miR-365a-3p, hsa-miR-365b-3p, hsa-miR-3663-3p, hsa-miR-3665, hsa-miR-3668, hsa-miR-367-5p, hsa-miR-3672, hsa-miR-3679-5p, hsa-miR-3689a-3p, hsa-miR-3689b-3p, hsa-miR-3689c,
hsa-miR-3689d, hsa-miR-370-3p, hsa-miR-3714, hsa-miR-371b-5p, hsa-miR-372-3p, hsa-miR-373-5p, hsa-miR-3910, hsa-miR-3912-5p, hsa-miR-3927-3p, hsa-miR-3929, hsa-miR-3937, hsa-miR-423-3p, hsa-miR-4254, hsa-miR-4255, hsa-miR-4257, hsa-miR-4260, hsa-miR-4265, hsa-miR-4267, hsa-miR-4268, hsa-miR-4276, hsa-miR-4281, hsa-miR-4282, hsa-miR-4287, hsa-miR-4289, hsa-miR-429,
hsa-miR-4290, hsa-miR-4291, hsa-miR-4295, hsa-miR-4296, hsa-miR-4310, hsa-miR-4322, hsa-miR-4329, hsa-miR-4418, hsa-miR-4434, hsa-miR-4436a, hsa-miR-4436b-3p, hsa-miR-4455, hsa-miR-4458, hsa-miR-4463, hsa-miR-4464, hsa-miR-4478, hsa-miR-448, hsa-miR-4483, hsa-miR-4487, hsa-miR-4488, hsa-miR-449a, hsa-miR-449b-3p, hsa-miR-449b-5p, hsa-miR-4500, hsa-miR-4504,
hsa-miR-4505, hsa-miR-450a-2-3p, hsa-miR-4516, hsa-miR-452-5p, hsa-miR-4527, hsa-miR-4531, hsa-miR-4533, hsa-miR-4537, hsa-miR-455-3p, hsa-miR-455-5p, hsa-miR-4632-5p, hsa-miR-4633-3p, hsa-miR-4643, hsa-miR-4645-5p, hsa-miR-4648, hsa-miR-4650-3p, hsa-miR-4652-3p, hsa-miR-4654, hsa-miR-4658, hsa-miR-4659a-3p, hsa-miR-4659b-3p, hsa-miR-4667-5p, hsa-miR-4668-5p, hsa-miR-4672, hsa-miR-4673,
hsa-miR-4676-3p, hsa-miR-4681, hsa-miR-4682, hsa-miR-4685-3p, hsa-miR-4689, hsa-miR-4690-3p, hsa-miR-4697-5p, hsa-miR-4700-3p, hsa-miR-4700-5p, hsa-miR-4717-3p, hsa-miR-4718, hsa-miR-4719, hsa-miR-4721, hsa-miR-4724-5p, hsa-miR-4728-5p, hsa-miR-4729, hsa-miR-4731-5p, hsa-miR-4732-5p, hsa-miR-4742-5p, hsa-miR-4743-3p, hsa-miR-4747-5p, hsa-miR-4748, hsa-miR-4763-3p, hsa-miR-4769-5p, hsa-miR-4773,
hsa-miR-4778-3p, hsa-miR-4784, hsa-miR-4789-5p, hsa-miR-485-5p, hsa-miR-486-3p, hsa-miR-493-5p, hsa-miR-4999-5p, hsa-miR-499a-5p, hsa-miR-5000-3p, hsa-miR-5008-5p, hsa-miR-503-5p, hsa-miR-505-5p, hsa-miR-506-3p, hsa-miR-506-5p, hsa-miR-5088-3p, hsa-miR-509-3-5p, hsa-miR-509-5p, hsa-miR-512-5p, hsa-miR-515-3p, hsa-miR-5191, hsa-miR-5196-5p, hsa-miR-519a-3p, hsa-miR-519b-3p, hsa-miR-519c-3p, hsa-miR-519d-3p,
hsa-miR-519e-3p, hsa-miR-520a-3p, hsa-miR-520b-3p, hsa-miR-520f-3p, hsa-miR-520h, hsa-miR-542-3p, hsa-miR-544b, hsa-miR-548ac, hsa-miR-548ae-3p, hsa-miR-548ag, hsa-miR-548ah-3p, hsa-miR-548ai, hsa-miR-548aj-3p, hsa-miR-548am-3p, hsa-miR-548aq-3p, hsa-miR-548ba, hsa-miR-548bb-3p, hsa-miR-548d-3p, hsa-miR-548e-3p, hsa-miR-548h-3p, hsa-miR-548j-3p, hsa-miR-548m, hsa-miR-548v, hsa-miR-548x-3p, hsa-miR-548z,
hsa-miR-5571-5p, hsa-miR-5572, hsa-miR-558, hsa-miR-5581-3p, hsa-miR-5584-5p, hsa-miR-561-3p, hsa-miR-567, hsa-miR-5681a, hsa-miR-5685, hsa-miR-5694, hsa-miR-5696, hsa-miR-570-3p, hsa-miR-570-5p, hsa-miR-5701, hsa-miR-5703, hsa-miR-572, hsa-miR-574-5p, hsa-miR-576-5p, hsa-miR-578, hsa-miR-5787, hsa-miR-581, hsa-miR-582-5p, hsa-miR-583, hsa-miR-589-3p, hsa-miR-590-3p,
hsa-miR-6074, hsa-miR-6089, hsa-miR-6124, hsa-miR-615-5p, hsa-miR-616-5p, hsa-miR-619-3p, hsa-miR-637, hsa-miR-639, hsa-miR-641, hsa-miR-642a-3p, hsa-miR-642b-3p, hsa-miR-645, hsa-miR-6500-5p, hsa-miR-6501-3p, hsa-miR-6503-5p, hsa-miR-6508-3p, hsa-miR-651-3p, hsa-miR-6511a-5p, hsa-miR-654-3p, hsa-miR-657, hsa-miR-663a, hsa-miR-665, hsa-miR-6721-5p, hsa-miR-6722-3p, hsa-miR-6732-5p,
hsa-miR-6734-3p, hsa-miR-6735-5p, hsa-miR-6737-5p, hsa-miR-6740-5p, hsa-miR-6749-5p, hsa-miR-6752-3p, hsa-miR-6752-5p, hsa-miR-6753-3p, hsa-miR-6753-5p, hsa-miR-6759-5p, hsa-miR-6761-5p, hsa-miR-6763-5p, hsa-miR-6765-3p, hsa-miR-6765-5p, hsa-miR-6768-5p, hsa-miR-6778-5p, hsa-miR-6779-5p, hsa-miR-6780a-5p, hsa-miR-6785-5p, hsa-miR-6787-5p, hsa-miR-6790-5p, hsa-miR-6793-3p, hsa-miR-6795-5p, hsa-miR-6796-5p, hsa-miR-6798-5p,
hsa-miR-6799-5p, hsa-miR-6801-5p, hsa-miR-6802-5p, hsa-miR-6803-3p, hsa-miR-6804-3p, hsa-miR-6805-5p, hsa-miR-6812-5p, hsa-miR-6815-5p, hsa-miR-6816-5p, hsa-miR-6818-5p, hsa-miR-6819-5p, hsa-miR-6825-5p, hsa-miR-6827-5p, hsa-miR-6828-3p, hsa-miR-6831-5p, hsa-miR-6832-5p, hsa-miR-6841-5p, hsa-miR-6842-5p, hsa-miR-6847-5p, hsa-miR-6851-5p, hsa-miR-6854-5p, hsa-miR-6855-5p, hsa-miR-6858-5p, hsa-miR-6864-3p, hsa-miR-6865-5p,
hsa-miR-6866-5p, hsa-miR-6873-5p, hsa-miR-6874-5p, hsa-miR-6879-5p, hsa-miR-6880-5p, hsa-miR-6882-3p, hsa-miR-6883-5p, hsa-miR-6884-5p, hsa-miR-6885-5p, hsa-miR-6886-3p, hsa-miR-6887-3p, hsa-miR-6887-5p, hsa-miR-6893-3p, hsa-miR-708-5p, hsa-miR-7107-3p, hsa-miR-7109-5p, hsa-miR-7110-5p, hsa-miR-7151-3p, hsa-miR-7151-5p, hsa-miR-7157-5p, hsa-miR-7162-3p, hsa-miR-767-3p, hsa-miR-7704, hsa-miR-7843-5p, hsa-miR-7852-3p,
hsa-miR-7974, hsa-miR-8060, hsa-miR-8078, hsa-miR-8089, hsa-miR-8485, hsa-miR-873-3p, hsa-miR-877-5p, hsa-miR-892c-3p, hsa-miR-892c-5p, hsa-miR-92b-3p, hsa-miR-93-5p, hsa-miR-938, hsa-miR-939-5p, hsa-miR-942-5p, hsa-miR-95-3p, hsa-miR-96-5p, hsa-miR-98-3p, hsa-miR-98-5p
